GO term: agmatine N4-coumaroyltransferase activity
Species: Arabidopsis thaliana
Database: Gene Ontology annotations
Description: Catalysis of the reaction: 4-coumaroyl-CoA + agmatine = N-(4-guanidiniumylbutyl)-4-hydroxycinnamamide + CoA + H+.
Identifier: GO:0047634
Parent terms: is a acyltransferase activity, transferring groups other than amino-acyl groups
Aspect: molecular function
Evidence codes: IDA direct assay; IEA electronic annotation

Genes annotated directly (1):
- AACT1: enables, IDA PMID:19521717; IEA
